# Meckel Diverticulum

Organism: Homo sapiens
Source: DisGeNET, all sources
Class: Congenital Abnormality

Score 0.1 to 0.3 (59):
- AGTR2 (angiotensin II receptor type 2)
- BRCA1 (BRCA1 DNA repair associated)
- BRCA2 (BRCA2 DNA repair associated)
- CLCN4 (Cl-/H+ antiporter 4)
- DLG3 (discs large MAGUK scaffold protein 3)
- DMD (dystrophin)
- ERCC4 (ERCC excision repair 4, endonuclease catalytic subunit)
- FANCA (FA complementation group A)
- FANCC (FA complementation group C)
- FANCD2 (FA complementation group D2)
- FANCE (FA complementation group E)
- ACSL4 (acyl-CoA synthetase long chain family member 4)
- FANCB (FA complementation group B)
- FANCF (FA complementation group F)
- FANCG (FA complementation group G)
- GPC4 (glypican 4)
- FGFR1 (fibroblast growth factor receptor 1)
- FOXF1 (forkhead box F1)
- GDI1 (GDP dissociation inhibitor 1)
- GPC3 (glypican 3)
- HCFC1 (host cell factor C1)
- MECP2 (methyl-CpG binding protein 2)
- PAK3 (p21 (RAC1) activated kinase 3)
- RAD51 (RAD51 recombinase)
- RAD51C (RAD51 paralog C)
- RPS6KA3 (ribosomal protein S6 kinase A3)
- SYP (synaptophysin)
- TSPAN7 (tetraspanin 7)
- XRCC2 (X-ray repair cross complementing 2)
- ZNF711 (ZFX family zinc finger ZNF711)
- ZNF41 (zinc finger protein 41)
- USP9X (ubiquitin specific peptidase 9 X-linked)
- ARHGEF6 (Rac/Cdc42 guanine nucleotide exchange factor 6)
- FRMPD4 (FERM and PDZ domain containing 4)
- RBM8A (RNA binding motif protein 8A)
- MED12 (mediator complex subunit 12)
- MAD2L2 (mitotic arrest deficient 2 like 2)
- MID2 (midline 2)
- IL1RAPL1 (interleukin 1 receptor accessory protein like 1)
- CNKSR2 (connector enhancer of kinase suppressor of Ras 2)
- IQSEC2 (IQ motif and Sec7 domain ArfGEF 2)
- FTSJ1 (FtsJ RNA 2'-O-methyltransferase 1)
- UBE2T (ubiquitin conjugating enzyme E2 T)
- FANCL (FA complementation group L)
- RFWD3 (ring finger and WD repeat domain 3)
- FANCI (FA complementation group I)
- FANCM (FA complementation group M)
- STEEP1 (STING1 ER exit protein 1)
- UPF3B (UPF3B regulator of nonsense mediated mRNA decay)
- PALB2 (partner and localizer of BRCA2)
- ALG13 (ALG13 UDP-N-acetylglucosaminyltransferase subunit)
- BRIP1 (BRCA1 interacting DNA helicase 1)
- SLX4 (SLX4 structure-specific endonuclease subunit)
- SLC9A7 (solute carrier family 9 member A7)
- RAB39B (RAB39B, member RAS oncogene family)
- PTCHD1 (patched domain containing 1)
- ARX (aristaless related homeobox)
- ZNF81 (zinc finger protein 81)
- USP27X (ubiquitin specific peptidase 27 X-linked)

Score below 0.1, mostly text-mined (4):
ELK3, EPHB1, GAST, SLC6A2

UMLS: C0025037
